GOBP_CELLULAR_RESPONSE_TO_INTERLEUKIN_18
Mus musculus, MSigDB 2026.2.Mm, GO biological process

cellular response to interleukin-18

Exact source: GO:0071351

Members (16):
Ticam2 Casp4 Gsdmd Ifng Nek7 Il18 Il18rap Casp1 Cyld Il18r1 Nlrp6 Casp3 Nlrp3 Pik3r1 Akt1 Pdgfb
